Organism: Danio rerio
Source: Gene Ontology annotations
Aspect: biological process
Evidence codes: IGI genetic interaction; IMP mutant phenotype

Genes annotated directly (6):
- cdc42se1 (CDC42 small effector 1): acts upstream of or within, IGI with ZFIN:ZDB-MRPHLNO-120207-2, ZFIN:ZDB-MRPHLNO-120207-4 PMID:22223680
- en2a (engrailed homeobox 2a): acts upstream of or within, IGI with en2a, ZFIN:ZDB-MRPHLNO-120207-2 PMID:22223680
- fgf8a (fibroblast growth factor 8a): acts upstream of or within, IGI with ZFIN:ZDB-MRPHLNO-050714-1, ZFIN:ZDB-MRPHLNO-120207-2 PMID:22223680
- myh10 (myosin, heavy chain 10, non-muscle): acts upstream of or within, IMP PMID:25446029
- myh9b (myosin, heavy chain 9b, non-muscle): acts upstream of or within, IMP PMID:25446029
- wnt5b (wingless-type MMTV integration site family, member 5b): acts upstream of or within positive effect, IGI with ptk2ab PMID:30305282; IMP PMID:30305282

Further genes annotated to more specific terms (1):
slc7a6os

GO term: midbrain-hindbrain boundary morphogenesis
The process in which the anatomical structure of the midbrain-hindbrain boundary is generated and organized. The midbrain-hindbrain domain of the embryonic brain is comprised of the mesencephalic vesicle and the first rhombencephalic vesicle at early somitogenesis stages. An organizing center at the boundary patterns the midbrain and hindbrain primordia of the neural plate.
Identifier: GO:0021555
Synonyms: isthmus morphogenesis; MHB morphogenesis
Parent terms: is a embryonic morphogenesis; part of midbrain-hindbrain boundary development
Child terms with annotated genes: midbrain-hindbrain boundary structural organization (1)
